Organism: Homo sapiens
Source: Harmonizome dataset TISSUES Text-mining Tissue Protein Expression Evidence Scores
Set type: tissue
Association: protein-tissue associations from automated text-mining of biomedical literature
Measurement: association by text-mining

Genes (124):
LCT, CD79A, SI, GGH, TREH, ODC1, ALPL, ALPG, ALPP, CCK, ANPEP, GAST, SLC60A2, GIP, MLN, SLC2A2, MOGAT3, CSN1S1, OCLN, SST, GCG, PITRM1, SLFN12, LAP3, IGF1,
MOGAT2, SULT1A4, MOGAT1, ALB, CLDN1, IGHV1-2, DNAH8, TFF2, GGT1, SULT1A1, ALPI, NHERF2, GLS, NTS, LVRN, H1-10, CLDN7, VIP, LPAR5, NDUFA9, SLC9A3, TMPRSS15, G6PC1, CHRFAM7A, TGM2,
MGAM, INS, GRP, PCNA, GLS2, CD4, GKN1, CYP3A4, DPP4, SLC5A11, KLK4, TAP1, NFKBIB, KHK, TAC1, MUC13, BBS2, TF, GGCT, PYY, NHERF1, FOLH1, SLC9A2, SLC9A9, SLC5A4,
TFF1, OTC, SULT1A3, SLC9A5, DEFA5, SLC9A6, SULT2A1, HSPA1A, SLC34A2, DYNLRB1, GIPR, PNN, PMP2, GNPAT, CFTR, PDZK1, GOT2, PC, IGFBP3, TYMS, SLC25A20, SOD2, CBLIF, CAT, LDHAL6B,
DPP7, SLC26A6, IGFBP5, MED28, MUC5B, ACP3, SLC15A1, HSPD1, NT5E, RNPEP, HSD17B6, CDH3, MAP3K11, STOM, MLNR, SCTR, ABHD14A, OMG, ALDH3A1, HDC, FAH, MUC16, HSPA1B, NPEPPS

Gene set: jejunal mucosa
